Organism: Candida parapsilosis CDC317
Source: Gene Ontology annotations
Aspect: molecular function
Evidence codes: IEA electronic annotation

Genes annotated directly (1):
- PDX3 (pyridoxamine-phosphate oxidase): enables, IEA

Further genes annotated to more specific terms (7):
AMO2 GDH3 GLT1 IFG3 DAO1 DAO2 AMO1

GO term: oxidoreductase activity, acting on the CH-NH2 group of donors
Catalysis of an oxidation-reduction (redox) reaction in which a CH-NH2 group acts as a hydrogen or electron donor and reduces a hydrogen or electron acceptor.
Identifier: GO:0016638
Parent terms: is a oxidoreductase activity
Child terms with annotated genes: glutamate synthase activity (1); oxidoreductase activity, acting on the CH-NH2 group of donors, NAD or NADP as acceptor (2); oxidoreductase activity, acting on the CH-NH2 group of donors, oxygen as acceptor (5)
